Gene list: PMC7930333-Table 1.XLSX-Exp 1-2 Down-Regulated genes-Unnamed 1
Species: Homo sapiens
Database: Enrichr library Rummagene signatures
Study: PMC7930333
Set type: gene sets mined from supplementary tables of open-access papers
Resource: https://rummagene.com/

Labelled down (189):
ABTB3, ANLN, APOBEC3B, APOBEC3D, APOBEC3F, APOBEC3G, APOBEC3H, ARHGAP11A, ASF1B, ASPM, ATAD2, AURKA, BARD1, BIRC5, BLM, BORA, BRCA1, BRIP1, BUB1, BUB1B, CCNA2, CCNB1, CCNB2, CCNE2, CDC20,
CDC25C, CDC45, CDC6, CDCA2, CDCA3, CDCA5, CDCA8, CDK1, CDKN3, CDT1, CENPA, CENPE, CENPF, CENPH, CENPK, CENPL, CENPM, CENPQ, CENPU, CENPW, CEP55, CKAP2L, CKS2, DBF4, DCK,
DDIAS, DEPDC1, DEPDC1B, DLGAP5, DNAJC9, DTL, E2F7, E2F8, ESM1, EXO1, EZH2, FANCI, FBXO5, FEN1, FOXM1, FRMD3, G0S2, GAS2L3, GEN1, GINS1, GINS2, GINS3, GMNN, GPAT3, GRB14,
GTSE1, H4C1, H4C11, H4C12, H4C13, H4C14, H4C15, H4C16, H4C2, H4C3, H4C4, H4C5, H4C6, H4C8, H4C9, HAS1, HAUS8, HES1, HJURP, HMGB2, HMMR, ID1, ID4, IL33, KIF11,
KIF14, KIF15, KIF18A, KIF18B, KIF20A, KIF20B, KIF23, KIF2C, KIF4A, KIF4B, KNL1, KNSTRN, LMNB1, MAD2L1, MCM10, MCM2, MCM5, MCM7, MELK, MKI67, MND1, MTFR2, NCAPD2, NCAPG, NCAPG2,
NCAPH, NDC80, NEIL3, NEK2, NEMP1, NOG, NUF2, NUSAP1, OIP5, ORC1, ORC6, PARPBP, PBK, PCLAF, PIMREG, PLK1, PLK4, PODXL, POLE2, PRC1, PRIM1, PRR11, PSMC3IP, PSRC1, PTTG1,
PTTG2, PTTG3P, RACGAP1, RAD51AP1, RAD54B, RASD2, RFC3, RFC4, RNASEH2A, RRM2, SACK1D, SALL1, SGO2, SHCBP1, SKA1, SKA3, SLCO4A1, SMC2, SMC4, SPAG5, SPC25, SSX2IP, STIL, TACC3, TCF19,
THBD, TM4SF1, TMPO, TOP2A, TPX2, TRIP13, TTK, UBE2C, UBE2T, VRK1, WDHD1, WDR76, ZNF367, ZWINT
